microRNA set: positive regulation of actin filament binding (GO:1904531)
Species: Homo sapiens
Database: miEAA, GO Annotations indirect mature

microRNAs (64):
hsa-let-7b-5p, hsa-miR-1233-5p, hsa-miR-125b-5p, hsa-miR-149-5p, hsa-miR-1537-5p, hsa-miR-17-3p, hsa-miR-185-3p, hsa-miR-1908-5p, hsa-miR-203a-3p, hsa-miR-218-5p, hsa-miR-221-5p, hsa-miR-29a-3p, hsa-miR-30a-5p, hsa-miR-3173-3p, hsa-miR-3184-5p, hsa-miR-342-3p, hsa-miR-3621, hsa-miR-3622b-5p, hsa-miR-423-5p, hsa-miR-4300, hsa-miR-4418, hsa-miR-4492, hsa-miR-4498, hsa-miR-4508, hsa-miR-4511,
hsa-miR-455-3p, hsa-miR-4695-5p, hsa-miR-4718, hsa-miR-4720-5p, hsa-miR-4723-5p, hsa-miR-4779, hsa-miR-4781-5p, hsa-miR-4799-3p, hsa-miR-484, hsa-miR-4999-5p, hsa-miR-5001-5p, hsa-miR-5008-5p, hsa-miR-509-3-5p, hsa-miR-509-5p, hsa-miR-548b-3p, hsa-miR-5588-5p, hsa-miR-5591-5p, hsa-miR-5698, hsa-miR-583, hsa-miR-6090, hsa-miR-663a, hsa-miR-6726-5p, hsa-miR-6778-5p, hsa-miR-6787-5p, hsa-miR-6802-5p,
hsa-miR-6815-5p, hsa-miR-6825-5p, hsa-miR-6827-5p, hsa-miR-6865-5p, hsa-miR-6870-5p, hsa-miR-6891-5p, hsa-miR-7106-5p, hsa-miR-7111-5p, hsa-miR-744-5p, hsa-miR-762, hsa-miR-765, hsa-miR-7854-3p, hsa-miR-8073, hsa-miR-920
